Compound: LUCANTHONE
Species: Homo sapiens
Database: Probes & Drugs

Targets (23):
- TOP2B (DNA topoisomerase II beta): inhibitor
- TOP2A (DNA topoisomerase II alpha): inhibitor
- KCNH2 (potassium voltage-gated channel subfamily H member 2): biochemical pActivity 5.89
- CHRM2 (cholinergic receptor muscarinic 2): biochemical pActivity 5.63
- ADRA2A (adrenoceptor alpha 2A): biochemical pActivity 5.25
- HRH3 (histamine receptor H3): biochemical pActivity 4.98
- TBXA2R (thromboxane A2 receptor): cellular pActivity 4.87
- SLC6A4 (solute carrier family 6 member 4): biochemical pActivity 5.2
- APEX1 (apurinic/apyrimidinic endodeoxyribonuclease 1): inhibitor; biochemical pActivity 5.3
- CHRM1 (cholinergic receptor muscarinic 1): cellular pActivity 5.38
- SLC6A3 (solute carrier family 6 member 3): biochemical pActivity 5.46
- BCL2A1 (BCL2 related protein A1): biochemical pActivity 4.15
- MAPT (microtubule associated protein tau): biochemical pActivity 4.96
- DRD3 (dopamine receptor D3): biochemical pActivity 6.04
- ADRA1A (adrenoceptor alpha 1A): cellular pActivity 4.75
- APP (amyloid beta precursor protein): biochemical pActivity 4.62
- SLC6A2 (solute carrier family 6 member 2): biochemical pActivity 5.57
- DRD1 (dopamine receptor D1): biochemical pActivity 5.22
- MAOA (monoamine oxidase A): biochemical pActivity 4.79
- ADORA3 (adenosine A3 receptor): biochemical pActivity 4.91
- TOP1 (DNA topoisomerase I): inhibitor
- OPRM1 (opioid receptor mu 1): biochemical pActivity 4.93
- HTR1A (5-hydroxytryptamine receptor 1A): biochemical pActivity 6.28
